Organism: Mus musculus
Source: miEAA, miRTarBase mature

microRNAs (9):
mmu-miR-340-5p mmu-miR-466l-5p mmu-miR-466n-5p mmu-miR-466d-5p mmu-miR-466i-5p mmu-miR-592-5p mmu-miR-669n mmu-miR-466k mmu-miR-1188-5p

microRNA set: Tmem47
